MP_ABNORMAL_INTESTINAL_TRANSIT_TIME
Mus musculus, MSigDB 2026.2.Mm, Mammalian Phenotype Ontology

any anomaly in the time it takes for a bolus of material to pass through the intestine

Exact source: MP:0006001

Members (16):
Actg2, Cckar, Chd8, Drd2, Ffar3, Gfra2, Gpr39, Gucy1b1, Hmox2, Irag1, Mir10b, Oprm1, Prkg1, Slc12a2, Slc6a4, Smtn
